pseudotracheal taste peg
Drosophila melanogaster, Alliance of Genome Resources curated wild-type expression

Taste peg located in rows between and on the lateral sides of the 6 pseudotracheal rows of the adult labellum. Each peg sensillum contains one putative chemosensory and one mechanosensory neuron. The lateral rows contain 1-5 taste pegs per row, whereas the remaining rows contain 7-9 pegs.

Identifier: FBbt:00004165
Parent terms: is a labellar taste peg

Genes expressed here (6):
- Gr5a (Gustatory receptor 5a): (adult stage, in situ reporter) PMID:25702577
- Gr61a (Gustatory receptor 61a): (adult stage, in situ reporter) PMID:25702577
- Gr64b (Gustatory receptor 64b): (adult stage, in situ reporter) PMID:25702577
- Gr64c (Gustatory receptor 64c): (adult stage, in situ reporter) PMID:25702577
- Gr64e (Gustatory receptor 64e): (adult stage, in situ reporter) PMID:25702577
- Gr64f (Gustatory receptor 64f): (adult stage, in situ reporter) PMID:25702577
